Organism: Homo sapiens
Source: DisGeNET, all sources
Class: Disease or Syndrome

Score 0.3 or more (20):
GJB2, JAG1, AK2, BDNF, CACNA1D, GJB3, SMAD4, MITF, NR4A2, PAX3, POLD1, CDC14A, OTOF, CLDN14, PCDH15, ESPN, SERAC1, TMTC2, SLC26A5, PJVK

Disease: Deafness, Acquired
UMLS: C0751068
